Disease: developmental and epileptic encephalopathy 5
Species: Homo sapiens
Database: Alliance of Genome Resources disease annotations
Description: A developmental and epileptic encephalopathy characterized by global developmental delay and onset in the first months of life of tonic seizures or infantile spasms that has material basis in heterozygous mutation in the SPTAN1 gene on chromosome 9q34.
Identifier: DOID:0080438
Synonyms: DEE5; early infantile epileptic encephalopathy 5; EIEE5
Parent terms: is a early infantile epileptic encephalopathy; is a autosomal dominant disease; is a developmental and epileptic encephalopathy
Evidence codes: IAGP association of genotype and phenotype

Associated genes (1):
- SPTAN1 (spectrin alpha, non-erythrocytic 1): implicated, IAGP
